2310030G06Rik
Mus musculus, miEAA, miRTarBase mature

microRNAs (5):
mmu-miR-222-3p, mmu-miR-221-3p, mmu-miR-1928, mmu-miR-380-3p, mmu-miR-3471
